Relations of Homo sapiens UGT2B11 in curated interaction databases, through Pathway Commons

UGT2B11 interacts with AR (BioGRID) [PMID 32814769]; ASPH (IntAct/BioGRID) [PMID 32296183]; CCDC8 (BioGRID) [PMID 31343991]; HNF1A (BIND) [PMID 14988562]; HNF4A (BIND) [PMID 14988562]; ONECUT1 (BIND) [PMID 14988562]; PRKD2 (BioGRID) [PMID 30652415]; TMBIM6 (IntAct/BioGRID) [PMID 32296183]; UGT2B28 (BioGRID) [PMID 33961781].